pancreatic duct
Danio rerio, FishEnrichr library Phenotype GeneRIF

Set type: genes linked to the term through PubMed papers that mention both

Genes (11):
- anxa4 (annexin A4)
- cftr (CF transmembrane conductance regulator)
- jag1b (jagged canonical Notch ligand 1b)
- jag2b (jagged canonical Notch ligand 2b)
- met (MET proto-oncogene, receptor tyrosine kinase)
- neurod1 (neuronal differentiation 1)
- pdx1 (pancreatic and duodenal homeobox 1)
- septin7b (septin 7b)
- socs3a (suppressor of cytokine signaling 3a)
- sox9b (SRY-box transcription factor 9b)
- trpm7 (transient receptor potential cation channel, subfamily M, member 7)
